GO0016779 nucleotidyltransferase activity
Homo sapiens, miEAA, miRWalk GO mature

microRNAs (7):
- hsa-let-7b-5p
- hsa-miR-100-5p
- hsa-miR-124-3p
- hsa-miR-18a-5p
- hsa-miR-320a-3p
- hsa-miR-615-3p
- hsa-miR-7-5p
